Gene list: Comparative height size (age 10) 1697
Species: Homo sapiens
Database: Enrichr library UK Biobank GWAS v1
Set type: genes mapped to variants associated with a trait
Resource: https://www.ukbiobank.ac.uk/tag/gwas/

Genes (759):
LHX3, CCN3, TCP11, LINC02872, NTMT1, GUCY2F, MOB2, CHCHD7, NUCKS1, NHEJ1, SH3PXD2A, GHR, DRAM1, NFATC4, HOMEZ, DNMT3A, C17orf67, N4BP2L2, SCARF2, DNM3, HNRNPD, SLIT3, CDK6, ECE2, LINC01553,
CCNB3, STAG1, NPM1, PARP9, DNMT1, CDCA2, IL13RA1, QSOX2, CLNK, CREB5, LMNB1, AKAIN1, CUL3, NR0B1, PTPN14, NSF, AOPEP, NOS3, MAP2K2, RPL34, MTMR11, MRPS31, KIF1B, LRP5, TENT5D,
CPZ, LCORL, P2RY10, SLC14A2, HNRNPK, SLBP, KIF17, NPPC, NFE2L3, GLI2, POU1F1, LINC02875, CCND3, GRB10, LRRC43, CTXN3, MED13L, CCDC3, BMPER, HP1BP3, TNFSF12, ILF3, MC3R, CCDC62, ASL,
RIPK3, AXIN2, ADGRG6, TEKT4, ADAMTSL4, ZNFX1, ZBTB26, NCOA6, PLAG1, RFLNA, GRK5, ATP5MC1, GATAD2A, POLA2, NR1H3, FOXO3, ATAD2B, HHIP, SLC35D2, SOCS5, B4GALNT3, PPM1B, BMP2, LAMA3, PMFBP1,
GCK, KY, CHIC1, FBXW4, SOX5, HLA-DQB1, SLC16A9, ABHD17C, PNPLA1, MKRN2, TRIM23, MEF2C, ANKRD36C, CSTF2T, ADCY9, PKD1, SH2D5, FERD3L, GDF5, KANSL1, CWH43, TBX18, MAU2, GPR19, PDE8A,
ADAM17, TMEM270, ROR2, PDE6D, PELI3, DOT1L, VWC2, BCL6, TIMP3, MYEOV, SLC22A4, NFIC, FOXD2, KLHL25, SUPT3H, SRSF9, RREB1, CD2AP, TCIM, PDXDC1, RPS6KA1, RPAP2, DROSHA, GPC5, MATN3,
MAS1L, RIC8B, SEC16B, PIP4K2B, CCNL1, GFPT2, SMOC2, COL4A5, NCKIPSD, SYTL2, DNA2, SARS2, APC, WDR13, PPP2R2A, FRS2, TBX22, SMARCD2, HABP4, RAMP3, SH2B3, MAMLD1, FBN1, ITM2A, ZNF346,
SLC45A3, CHRDL2, LOXL2, SLC68A1, OSBPL7, ARID5B, TBX15, PCSK1, KBTBD2, BOK, ADAMTS19, DELEC1, STING1, ZNF638, RUFY4, MTMR3, CNOT4, SOCS2, EVA1B, CHORDC1, ESR1, PRSS16, VGLL3, TMC3, KCTD19,
COQ8A, OSTN, CNNM4, BNC2, ABCB7, ZCCHC24, DENND4A, PYY, L3MBTL3, SCMH1, UNCX, IPO7, SHOX2, NASP, TRIB1, DCBLD1, KCNJ2, EDEM3, IGFBP3, GYPB, SLC16A2, PTPRF, POLR1H, ATAD5, ALDH3B2,
ZSCAN2, COL11A1, TRIM27, MBNL1, PROM2, PITX1, FBXO4, IHH, HMGA1, CDC25C, FLI1, IGF1, ARRDC5, DACH2, CD164, MSRB3, ZNF844, ANTXR1, XRCC1, UPF3A, RPLP1, NCAPH, MSI2, WWC2, KLB,
GOLGB1, P4HA2, PDIA4, PNKD, ZKSCAN8, ZNF367, ADAMTS17, CYFIP2, SMAP2, FN1, SPAG17, CASKIN1, PITPNM2, DLK1, DLEU7, CRHR1, RYBP, PCGF5, TULP4, PDE1A, ZBTB7B, FUBP3, TNPO1, AP1G1, CARMIL1,
HDAC11, ZDHHC15, SPIN1, SMOC1, HYAL1, ATG16L1, ADAMTS10, RBMS3, LRRC52, ZNF184, AHCY, LOXL1, BRWD3, SUFU, CTBP1, SMAD3, CELF6, IGSF1, JAG1, EPDR1, PEX2, KLF5, ZNF462, COL15A1, UQCC5,
COL9A3, EFCAB8, HSD17B12, FRZB, TARBP1, HTRA1, DNAJB4, ZNF322, PDE3A, PDE11A, OTUD4, CRISPLD1, TGFB2, SATB2, MIMS2, FAM153A, ERC1, FOXD1, IGFBP4, SLCO6A1, MYPN, ZHX2, BCKDHB, PDS5B, CDS2,
ARHGEF40, TENT5A, RBBP8, ZNF536, WNT4, CTAGE1, CLASP2, SPTY2D1, GMDS, H1-10, HGFAC, PBDC1, GABPB2, PDZD2, CNBD2, MICA, ADAM28, SKOR1, NEDD4, LRRC53, ASAP1, EFEMP1, ANP32B, PRKG2, RFT1,
CENPW, PRIM1, SLC6A6, E2F7, ATP2B1, SKI, EXOSC5, MFAP2, PAPPA2, ECE1, COX5B, WDR70, SLC10A6, HORMAD2, CABLES1, PTCH1, DSE, ZSCAN31, SLC30A10, KCNH2, SSH2, SLC22A3, GHSR, PPIF, CXorf66,
RPL6, POLR1F, GLCCI1, SPIDR, PIK3R1, EPB41L1, RRAS2, FAM120AOS, PTPN13, TP53BP1, SH3BGRL, LPP, DIPK2B, CYTL1, AAK1, CDH7, DHFR, RORA, DAB2, MTOR, MRPS6, DIPK1A, ALPG, BPNT2, CAPZB,
LTBP2, PRSS45P, CRIM1, EIF2AK3, TRIM63, RBL2, PLPP3, MED9, THADA, FBLN2, AK5, ADAMTS13, TIAM2, ARL17B, ATRX, EPB41L2, FAM110C, ZNF678, GZMK, ABHD15, INSR, AKAP13, PREX1, HINT1, GIGYF2,
MAX, DIS3L2, ATXN2L, BOD1, PLOD2, RIBC2, TSEN15, E2F1, LINC01556, ZNF423, UQCC2, OR14J1, COL1A2, ZBTB38, LPIN1, MPHOSPH6, NCOR2, NIPBL, DCBLD2, H4C12, ALOXE3, CFAP61, ADGRV1, TNRC6A, MECOM,
FUT2, ZNF697, JAZF1, LTBP1, LRP1B, SIPA1L3, SMOX, HPCAL1, PAPPA, TIMM17B, SYNE2, PDE3B, ID4, FBXW11, DMAC2, IGF2BP3, ARL14EP, PPARD, METTL15, ABCC1, ZNF597, ARRDC2, MCHR2, PHKA1, SPATA17,
EIF2AK4, SART1, COL8A1, TMEM219, ATF7, SAMHD1, COX6A1, MRPL11, C14orf39, GSDMC, CHSY1, ZNF92, FER, KANK2, HMHB1, PLCD4, ASPSCR1, SDIM1, DIRC3, ITGB8, ZNF521, CDC42EP3, EZH2, SHMT1, FNDC3B,
TRIP11, MAGEE1, VAMP4, FGF16, CAMKMT, ACOT11, ELOVL4, PTPRG, NPR3, SETD9, FLNB, PRKDC, KIF27, FAM124B, ODF2L, CYSLTR1, TOX, GNAS, ADAMTS6, ZBTB12, ZFP1, MEGF9, GH1, RILPL2, REST,
SCYL1, NOSIP, RPN2, BMP6, MEIOC, FAM178B, PSMD4, NSRP1, LINC02912, IL1RAPL2, BLTP3A, F2, GNA12, TRPS1, LRCH1, TMED7, WNT3, BICD2, RAPGEF6, SERPINH1, SULT1A1, INS-IGF2, FLVCR2, DLC1, PLEKHA7,
FBN2, TCF4, PAX8, NMBR, CLXN, MYO9A, KDM2A, BCL11A, SLC1A7, FGFR4, WASF2, ACAN, RAB28, PPP2R3A, PCSK5, N4BP2, TFAP2B, EVI5, CCDC88A, KCNJ15, TEAD1, WDR26, PKN2, HRCT1, AP3D1,
ERGIC2, CPED1, SEMA6A, TIE1, NDRG3, KLHL29, SALL1, UQCC6, MED4, ADAMTSL3, NUP37, PHOX2A, SPPL2A, TACC3, UBE2L3, WARS2, ITPK1, COPG1, HMGA2, CNNM2, RALY, ARHGAP26, SLF2, FARP2, TET2,
IGF2BP2, ELF4, IQGAP1, PPM1A, DLG5, ZFAT, PABIR2, PCOLCE2, ARSJ, SLC25A37, FAIM2, PTP4A2, CCDC91, MYO9B, IL17RC, PKIA, CHAMP1, SIRAL1, THBS2, GDF10, CRELD2, DDX50, WNT7B, WDR35, SSBP3,
FNDC9, FRMD5, FKBP5, ZNF585A, PLEC, ANAPC5, IGF1R, KDM4C, TMEM18, C2CD4A, SSC5D, KCNQ1, GGNBP1, NEDD1, HLX, GCKR, NUCB2, CXXC5, ZNF169, WNT2B, CEP120, PAX9, HLA-C, AP3B1, CLCA2,
ETS1, VSIG1, UBE2D2, FUBP1, FRYL, DCST1, PIEZO1, H4C16, CYBRD1, NMNAT2, IRS1, DNAH3, VIL1, FILIP1, ETV6, RERE, PSMD2, DMRTA2, TMIGD1, LRRC37A3, PTPN1, TARS1, FAF1, PRKG1, FAM53B,
SLC25A33, UBN1, CDKN2C, RSPO3, ADAMTS2, FHIP1A, OR2J3, TRIM13, ARHGEF12, NR5A2, SERPINF1, CMIP, BUD23, CFDP1, DDX27, SERPINA1, MAFF, DYM, NCOA1, ANO1, DR1, INTS7, HLA-DRA, DDC, MRC2,
CIAO3, PPP6R3, GRB2, H2BC6, CCND2, ZBTB8B, MDC1, NOX4, SNX32, BPGM, NF1, CXCR5, DUS2, DOC2A, TASOR, TSPAN3, SLC38A9, PTPDC1, MARK3, KCNJ12, HEY2, HEXA, NBPF12, RTL3, KIF9,
USP7, SPOCK2, USP4, CDK2AP1, SLC38A1, HNF4G, PLCD3, GNGT1, ZNF628, PBRM1, TCF25, TLK1, MC4R, PIP4K2A, CBFA2T2, USP34, HOXA11, USP10, DGKH, OTUD1, PTPRJ, TNC, SPI1, EIF3H, DCUN1D4,
PCBP1, BPTF, POU3F4, CDC42BPA, BBS7, ADAMTS3, XPO4, RNF138, TUT7
